Relations of Homo sapiens SERPINB12 in curated interaction databases, through Pathway Commons

SERPINB12 interacts with ACE2 (BioGRID) [PMID 36057605]; ADIPOR2 (BioGRID) [PMID 35993436]; AKTIP (BioGRID) [PMID 27512140]; ANXA2 (BioGRID) [PMID 24981860]; AP2M1 (BioGRID) [PMID 19380743]; APTX (BioGRID) [PMID 33961781]; ARG1 (BioGRID) [PMID 24981860]; ARMC12 (BioGRID) [PMID 30026490]; AZGP1 (BioGRID) [PMID 24981860]; BAX (IntAct/BioGRID) [PMID 26496610]; BIRC3 (BioGRID) [PMID 30948266]; BLMH (BioGRID) [PMID 24981860]; BMI1 (BioGRID) [PMID 24457600]; BTRC (BioGRID) [PMID 37689310]; CALML5 (BioGRID) [PMID 24981860]; CASP14 (BioGRID) [PMID 24981860]; CCDC8 (BioGRID) [PMID 24711643]; CD274 (BioGRID) [PMID 32941674]; CFTR (IntAct/BioGRID) [PMID 26618866]; CHD4 (BioGRID) [PMID 28977666]; COQ2 (IntAct/BioGRID) [PMID 29128334]; CSTA (BioGRID) [PMID 24981860]; CUL2 (IntAct/BioGRID) [PMID 21145461]; CUL4A (BioGRID) [PMID 32235678]; CYLD (BioGRID) [PMID 27591049].
SERPINB12 interacts with DCAF12 (BioGRID) [PMID 37689310]; DCD (BioGRID) [PMID 24981860]; DDX24 (BioGRID) [PMID 35864588]; DDX39B (BioGRID) [PMID 32989256]; DDX3X (BioGRID) [PMID 34445801]; DRG1 (BioGRID) [PMID 35271311]; DSC1 (BioGRID) [PMID 24981860]; DSG1 (BioGRID) [PMID 24981860]; DSP (BioGRID) [PMID 24981860]; EGFR (BioGRID) [PMID 28065597]; EZH2 (BioGRID) [PMID 24457600]; FABP5 (BioGRID) [PMID 24981860]; FANCD2 (BioGRID) [PMID 31180492]; FBXW7 (BioGRID) [PMID 29408378]; FLG2 (BioGRID) [PMID 24981860]; FLT1 (IntAct) [PMID 23063127]; FNDC5 (BioGRID) [PMID 33961781]; HDLBP (BioGRID) [PMID 36244648]; HECW2 (BioGRID) [PMID 24163370]; HRNR (BioGRID) [PMID 24981860]; HSPA1A (BioGRID) [PMID 32687490]; HSPA1B (BioGRID) [PMID 32687490]; HSPA7 (BioGRID) [PMID 32687490]; HSPA8 (BioGRID) [PMID 32687490]; IFT88 (IntAct) [PMID 27173435].
SERPINB12 interacts with JUP (BioGRID) [PMID 24981860]; KIF14 (BioGRID) [PMID 31586073]; KPLCE (BioGRID) [PMID 24981860]; KPNB1 (IntAct/BioGRID) [PMID 26496610]; KPRP (BioGRID) [PMID 24981860]; LARP7 (BioGRID) [PMID 26725010]; LATS1 (BioGRID) [PMID 35941108]; LLGL1 (IntAct/BioGRID) [PMID 26496610]; LRRK2 (IntAct) [PMID 31046837]; MALAT1 (BioGRID) [PMID 28973437]; MCM2 (BioGRID) [PMID 25963833]; METTL14 (IntAct/BioGRID) [PMID 29507755]; MOGAT3 (BioGRID) [PMID 33961781]; MYC (BioGRID) [PMID 29467282]; MYCN (BioGRID) [PMID 35013218]; NCBP1 (IntAct) [PMID 32960270]; NCBP2 (IntAct) [PMID 32960270]; NFX1 (BioGRID) [PMID 31059266]; PHGDH (BioGRID) [PMID 36147463]; PKP1 (BioGRID) [PMID 24981860]; POLR2L (BioGRID) [PMID 33961781]; PRDM14 (BioGRID) [PMID 29178343]; PRMT1 (BioGRID) [PMID 34728620]; PRSS3 (BioGRID) [PMID 24981860]; RAD51 (IntAct/BioGRID) [PMID 24981860].
SERPINB12 interacts with RAF1 (BioGRID) [PMID 36244648]; RBM8A (BioGRID) [PMID 35271311]; RNF38 (BioGRID) [PMID 35568845]; RNF8 (BioGRID) [PMID 35831895]; RPA1 (BioGRID) [PMID 24332808]; RPA2 (BioGRID) [PMID 24332808]; RPA3 (BioGRID) [PMID 24332808]; RYBP (IntAct) [PMID 34316702]; S100A14 (BioGRID) [PMID 24981860]; SERPINF2 (HPRD) [PMID 11604408]; SMC3 (BioGRID) [PMID 31010829]; SNIP1 (BioGRID) [PMID 30404004]; SOSTDC1 (BioGRID) [PMID 32801337]; SOX2 (BioGRID) [PMID 34732716]; SRP19 (BioGRID) [PMID 35271311]; TGM3 (BioGRID) [PMID 24981860]; THOC5 (IntAct/BioGRID) [PMID 26496610]; TNIP1 (BioGRID) [PMID 36898370]; TRIM24 (BioGRID) [PMID 35803934]; TRIM25 (BioGRID) [PMID 29117863]; TRIM33 (BioGRID) [PMID 36261009]; TRIM67 (BioGRID) [PMID 36215168]; UBQLN2 (BioGRID) [PMID 30442662]; UCHL5 (BioGRID) [PMID 21800051]; UTY (IntAct/BioGRID) [PMID 24981860].
SERPINB12 interacts with ZNF598 (BioGRID) [PMID 28685749]; ZRANB1 (BioGRID) [PMID 35944360]; ZUP1 (BioGRID) [PMID 29563501].